microRNA set: USP50
Species: Homo sapiens
Database: miEAA, NPInter precursor

microRNAs (2):
hsa-mir-222, hsa-mir-29c
